Organism: Homo sapiens
Source: Harmonizome dataset TargetScan Predicted Conserved microRNA Targets
Set type: microRNA
Association: target gene-microRNA associations predicted using conserved miRNA seed sequences
Measurement: association by computational motif search

Genes (366):
MANSC1, ZBTB39, COL1A2, AQP4, ATP6V1A, CPT1A, BPNT1, CEP43, JUN, MIEF1, XPO1, CEP68, ADA, ASPHD2, TBC1D8, NPY2R, ELMOD2, AKAP6, ATXN7L3, FBXO46, RTF1, PSEN1, ARFIP2, CMPK2, AMMECR1,
WNT1, CFAP161, TMEM40, HRNR, MPPED1, TMEM97, COL4A6, RBM3, SH2B3, FREM1, NUP43, GPR173, CIRBP, SGK1, S100A11, IQSEC2, NSFL1C, SETD5, LACC1, GRPEL2, EIF4B, KLHL18, CAMK2D, SCMH1, PIP4K2C,
LMOD3, KCNQ4, PEA15, ATAD2, NATD1, ANGEL1, DPYSL2, NR4A1, IFFO2, HOXC10, ZSWIM1, SLC25A28, ARHGAP28, MLEC, JADE2, UBR2, CCDC120, USP30, LHFPL2, MAST3, LINC03042, SCN4A, CTDSPL, TOR1AIP2, LMAN2L,
ATP6AP1, LYPD6, SPMIP5, NALF1, TMEM138, CLSPN, HLA-DOB, SLC6A6, STKLD1, GANC, STAG2, ANKRD13A, TPM4, CPA4, ZNF639, NSD2, CIMAP1D, GLYR1, ZNF592, PCGF3, CTAGE1, WASF2, ISYNA1, FAM217B, ATAT1,
JUNB, FOXJ2, CHRNA2, KCNG3, AEBP2, NABP2, EPHA8, LSAMP, CXCR6, PLPP3, HOGA1, LENG8, ATG16L1, TMBIM6, ZSCAN22, FBXL7, GJA4, SSH2, KPNA6, LAMC2, NTN1, FOXRED1, GNE, MINDY2, CFAP70,
ABHD10, XPO5, FASTK, MARK2, MYO5C, PRND, RIC3, DSTYK, YAF2, CREBZF, SMARCD1, PRCD, RANBP10, TMEM35A, SLC35E4, PTGS1, MMP15, NDST1, MID1, ZMIZ2, FUS, IKBKE, STX16, HNRNPC, UBE2R2,
PSMF1, ZNF24, PRICKLE2, DEDD2, DDX5, SMARCC2, ALKBH5, FBXO11, RPA1, CHRNB4, PPARGC1B, UTY, DESI1, SHMT2, TMC7, BRK1, PPP2R2A, KCNQ3, TTC5, ZNRF1, STAT6, C22orf39, PANK2, ZHX3, VPS25,
TBC1D20, FAM110A, NCDN, CLASP1, CSNK1G1, MTCL2, POGZ, PAX4, VAMP3, RAB5B, PLXNA4, CACNG2, KANSL1, EFNB3, POU2AF1, PABPC1L2A, SKI, CEP85, HOXB8, SAMD4B, TAOK2, FAABTP, KDF1, WIPF2, ADCY1,
EOMES, VANGL2, ZYG11B, HOXB9, NIP7, SF1, NLK, IGSF3, KDM6A, ZNF827, FAM174B, SAP30L, ATRNL1, APBB2, SHB, SEMA6A, NRIP3, DCAF4, TMEM164, UBE3B, UBE2D3, HTR2C, THRA, UBAP1, MYT1L,
SLC6A1, FNDC5, TMEM178B, SHROOM4, PDE7A, AKT2, FLJ45513, SCML4, MARK4, MAPK13, RHOF, C14orf119, PIP4P1, BCAM, JPH4, RAPGEF2, SYT11, TTPAL, NFYA, ZFP3, BMPR2, RAB6B, SCN2A, MYT1, EIF4H,
SHC2, CRY2, ABHD4, RETREG2, ABHD14B, VDR, SPTLC2, ITGA3, MPRIP, TFRC, TRIM39, ARPIN, NAA60, TWF2, NIPSNAP1, TRIOBP, ST6GAL1, FAM219A, GSG1L, ZMIZ1, LRRC10B, TRMT9B, EFNB1, FOSL2, TNPO1,
ZC3HAV1, SLC25A1, HTT, MBD6, SNX1, KREMEN1, ZBTB4, POLR1F, RETREG3, ZBTB7B, IL21R, PPP2R3A, KCTD2, ZNF862, CCM2L, VPS13D, CTIF, ADCY9, ETS2, SPTB, CCL22, NUMBL, RBMS1, PRP4K, TCF4,
EGR3, ANTXR2, ARID1B, NRXN3, AGAP3, TMEM121B, ZNF385A, RAP2C, RASL10B, JDP2, RORA, KIF1C, PSME3, ITGAL, PRRC2B, HYCC2, LUZP1, WNT7B, NAPB, SRGAP3, EFHD2, SOCS4, MAPK1, CRTC1, ABHD2,
B4GALT1, MNT, IFNLR1, ADAM12, ATP2A2, CMTM4, RBBP4, SPNS2, ZBTB7A, DUSP4, XYLT1, AGO1, ADGRL1, NMT1, CIT, BTBD9, BNC2, KCNA6, SLC24A2, DCX, SHISA6, RAB22A, VPS53, PSKH1, PAPPA,
HIC2, ANKRD52, THEM4, GPR26, GATAD2B, VAX1, TSPAN18, ELK4, RRP15, GALNT6, CASK, SARM1, NACC2, MIDEAS, ZDHHC9, NCEH1

Gene list: hsa-miR-4533
Link: http://www.targetscan.org/cgi-bin/targetscan/vert_70/targetscan.cgi?mirg=hsa-miR-4533
